microRNA set: proteasome regulatory particle
Species: Homo sapiens
Database: miEAA, miRPathDB GO Cellular component mature

microRNAs (3):
- hsa-miR-186-5p
- hsa-miR-331-3p
- hsa-miR-615-3p
